Gene set: Azelastine
Species: Homo sapiens
Database: Enrichr library IDG Drug Targets 2022
Set type: protein targets of a drug or compound
Resource: https://drugcentral.org/

Genes (9):
ABCB1, ADRA1A, ADRA1B, CHRM1, HRH1, HRH3, HTR2B, HTR2C, KCNH2
